Organism: Homo sapiens
Source: miEAA, miRPathDB GO Biological process mature

microRNAs (1):
- hsa-let-7b-5p

microRNA set: CTP biosynthetic process
